Organism: Candida albicans SC5314
Source: Gene Ontology annotations
Aspect: biological process
Evidence codes: IMP mutant phenotype

Genes annotated directly (1):
- ECE1 (candidalysin): acts upstream of or within, IMP PMID:38448595

GO term: response to symbiotic bacterium
Any process that results in a change in state or activity of a cell or an organism (in terms of movement, secretion, enzyme production, gene expression, etc.) as a result of a stimulus from a symbiotic bacterium, a bacterium living in close physical association with another organism.
Identifier: GO:0009609
Synonyms: response to symbiotic bacteria
Parent terms: is a response to symbiont; is a response to bacterium
